Organism: Homo sapiens
Source: Harmonizome dataset GO Biological Process Annotations
Set type: biological process
Association: gene-biological process associations from curated gene annotations
Measurement: association by literature curation

Genes (17):
AICDA, MSH2, HSPD1, RNF168, MLH1, ERCC1, XRCC4, MSH6, EXO1, EXOSC3, CD40LG, NBN, RNF8, BATF, LIG4, SWAP70, EXOSC6

Gene set: somatic recombination of immunoglobulin genes involved in immune response
The process in which immunoglobulin genes are formed through recombination of the germline genetic elements, also known as immunoglobulin gene segments, within a single locus following the induction of and contributing to an immune response. (Gene Ontology, GO_0002204)
Link: http://amigo.geneontology.org/amigo/term/GO:0002204
